Organism: Caenorhabditis elegans
Source: WormEnrichr library GO Cellular Component AutoRIF
Set type: genes linked to the term through PubMed papers that mention both

Genes (21):
syd-2, syd-1, coh-3, dpy-28, bub-1, htz-1, syp-2, ess-2, xpf-1, supr-1, dlk-1, htp-3, wapl-1, mpk-1, cya-2, rpm-1, cosa-1, him-18, rec-8, sep-1, hal-3

Gene list: chromosomal region (GO:0098687)
